Disease: Meesmann corneal dystrophy 1
Species: Homo sapiens
Database: Rat Genome Database disease ontology annotations
Description: A Messmann corneal dystrophy that is characterized by the presence of multitudinous microcysts within the anterior epithelium and that has material basis in heterozygous mutation in the KRT12 gene on chromosome 17q21.
Identifier: DOID:0080670
Synonyms: MECD1
Parent terms: is a autosomal dominant disease; is a Meesmann corneal dystrophy
Evidence codes: IAGP association of genotype and phenotype

Genes annotated directly (1):
- KRT12 (keratin 12): IAGP from ClinVar; IAGP from OMIM; IAGP from ClinVar PMID:25741868; 1 more
